Organism: Mus musculus
Source: miEAA, miRWalk GO mature

microRNAs (13):
mmu-miR-136-5p, mmu-miR-137-3p, mmu-miR-146a-5p, mmu-miR-15a-5p, mmu-miR-181a-5p, mmu-miR-214-3p, mmu-miR-219a-5p, mmu-miR-23b-3p, mmu-miR-26a-5p, mmu-miR-34a-5p, mmu-miR-541-5p, mmu-miR-7b-5p, mmu-miR-9-5p

microRNA set: GO0050767 regulation of neurogenesis
